Relations of Homo sapiens RPS15P5 in curated interaction databases, through Pathway Commons

RPS15P5 interacts with RIGI (BioGRID) [PMID 32513696].